# positive regulation of natural killer cell mediated cytotoxicity (GO:0045954)

Organism: Homo sapiens
Source: miEAA, GO Annotations indirect mature

microRNAs (356):
hsa-let-7a-2-3p hsa-let-7b-5p hsa-let-7g-3p hsa-miR-101-3p hsa-miR-106a-3p hsa-miR-106a-5p hsa-miR-106b-5p hsa-miR-10a-5p hsa-miR-10b-5p hsa-miR-1193 hsa-miR-1206 hsa-miR-122-5p hsa-miR-1227-3p hsa-miR-124-3p hsa-miR-1243 hsa-miR-125b-5p hsa-miR-126-3p hsa-miR-1261 hsa-miR-1267 hsa-miR-1268a hsa-miR-1268b hsa-miR-1270 hsa-miR-1277-5p hsa-miR-129-1-3p hsa-miR-129-2-3p
hsa-miR-129-5p hsa-miR-1299 hsa-miR-1301-3p hsa-miR-1304-3p hsa-miR-130a-3p hsa-miR-130b-3p hsa-miR-132-3p hsa-miR-1343-5p hsa-miR-139-3p hsa-miR-140-3p hsa-miR-142-5p hsa-miR-143-5p hsa-miR-144-3p hsa-miR-145-5p hsa-miR-148b-3p hsa-miR-151a-3p hsa-miR-155-5p hsa-miR-15a-5p hsa-miR-16-1-3p hsa-miR-16-5p hsa-miR-17-5p hsa-miR-181a-5p hsa-miR-182-5p hsa-miR-1827 hsa-miR-183-5p
hsa-miR-185-5p hsa-miR-186-5p hsa-miR-190a-3p hsa-miR-1910-3p hsa-miR-1915-3p hsa-miR-192-5p hsa-miR-20a-5p hsa-miR-20b-5p hsa-miR-21-5p hsa-miR-212-3p hsa-miR-214-3p hsa-miR-214-5p hsa-miR-218-5p hsa-miR-223-5p hsa-miR-23a-3p hsa-miR-23a-5p hsa-miR-24-3p hsa-miR-2467-3p hsa-miR-25-3p hsa-miR-2681-3p hsa-miR-2681-5p hsa-miR-26b-5p hsa-miR-27a-3p hsa-miR-27b-3p hsa-miR-296-3p
hsa-miR-29a-3p hsa-miR-301a-3p hsa-miR-301b-3p hsa-miR-302a-5p hsa-miR-302c-5p hsa-miR-3121-5p hsa-miR-3133 hsa-miR-3135b hsa-miR-3160-3p hsa-miR-3161 hsa-miR-3171 hsa-miR-3180-5p hsa-miR-3194-5p hsa-miR-32-5p hsa-miR-320a-3p hsa-miR-323b-3p hsa-miR-335-5p hsa-miR-339-5p hsa-miR-33a-5p hsa-miR-33b-5p hsa-miR-346 hsa-miR-3609 hsa-miR-361-3p hsa-miR-3612 hsa-miR-3620-3p
hsa-miR-363-3p hsa-miR-363-5p hsa-miR-3652 hsa-miR-365a-3p hsa-miR-365b-3p hsa-miR-3666 hsa-miR-367-3p hsa-miR-367-5p hsa-miR-3672 hsa-miR-3675-5p hsa-miR-3680-3p hsa-miR-369-3p hsa-miR-3691-5p hsa-miR-3692-3p hsa-miR-374a-5p hsa-miR-374b-5p hsa-miR-376b-5p hsa-miR-376c-5p hsa-miR-377-5p hsa-miR-378a-3p hsa-miR-379-3p hsa-miR-380-3p hsa-miR-3911 hsa-miR-3924 hsa-miR-3927-5p
hsa-miR-3945 hsa-miR-411-3p hsa-miR-421 hsa-miR-4257 hsa-miR-4266 hsa-miR-4272 hsa-miR-4276 hsa-miR-4284 hsa-miR-4294 hsa-miR-4295 hsa-miR-4300 hsa-miR-4302 hsa-miR-4306 hsa-miR-4310 hsa-miR-432-3p hsa-miR-4325 hsa-miR-4327 hsa-miR-4421 hsa-miR-4423-5p hsa-miR-4428 hsa-miR-4430 hsa-miR-4463 hsa-miR-4475 hsa-miR-4479 hsa-miR-4484
hsa-miR-4487 hsa-miR-4493 hsa-miR-4495 hsa-miR-4497 hsa-miR-4499 hsa-miR-450b-5p hsa-miR-4517 hsa-miR-452-3p hsa-miR-4524a-3p hsa-miR-4524b-3p hsa-miR-4531 hsa-miR-4537 hsa-miR-454-3p hsa-miR-455-3p hsa-miR-4633-5p hsa-miR-4639-3p hsa-miR-4640-3p hsa-miR-4641 hsa-miR-4644 hsa-miR-4645-3p hsa-miR-4652-3p hsa-miR-4659a-3p hsa-miR-4659b-3p hsa-miR-4677-3p hsa-miR-4679
hsa-miR-4691-5p hsa-miR-4695-5p hsa-miR-4703-3p hsa-miR-4709-5p hsa-miR-4710 hsa-miR-4725-5p hsa-miR-4727-5p hsa-miR-4743-3p hsa-miR-4744 hsa-miR-4752 hsa-miR-4769-3p hsa-miR-4779 hsa-miR-4782-5p hsa-miR-4796-3p hsa-miR-4797-5p hsa-miR-484 hsa-miR-486-3p hsa-miR-486-5p hsa-miR-488-5p hsa-miR-5007-5p hsa-miR-500a-5p hsa-miR-500b-3p hsa-miR-501-5p hsa-miR-5011-5p hsa-miR-504-3p
hsa-miR-5047 hsa-miR-505-3p hsa-miR-507 hsa-miR-5094 hsa-miR-510-5p hsa-miR-511-3p hsa-miR-511-5p hsa-miR-512-5p hsa-miR-513a-5p hsa-miR-513c-5p hsa-miR-514b-5p hsa-miR-516b-5p hsa-miR-5186 hsa-miR-5189-3p hsa-miR-5190 hsa-miR-519a-3p hsa-miR-519b-3p hsa-miR-519c-3p hsa-miR-519d-3p hsa-miR-520a-5p hsa-miR-525-5p hsa-miR-526b-3p hsa-miR-532-5p hsa-miR-545-5p hsa-miR-548a-3p
hsa-miR-548a-5p hsa-miR-548ab hsa-miR-548ad-5p hsa-miR-548ae-5p hsa-miR-548ah-5p hsa-miR-548ak hsa-miR-548am-5p hsa-miR-548an hsa-miR-548ap-5p hsa-miR-548aq-5p hsa-miR-548ar-3p hsa-miR-548ar-5p hsa-miR-548as-5p hsa-miR-548au-5p hsa-miR-548av-5p hsa-miR-548ay-5p hsa-miR-548az-3p hsa-miR-548b-5p hsa-miR-548bb-5p hsa-miR-548c-5p hsa-miR-548d-5p hsa-miR-548e-3p hsa-miR-548f-3p hsa-miR-548h-5p hsa-miR-548i
hsa-miR-548j-5p hsa-miR-548k hsa-miR-548l hsa-miR-548o-5p hsa-miR-548w hsa-miR-548y hsa-miR-550b-2-5p hsa-miR-552-5p hsa-miR-557 hsa-miR-558 hsa-miR-5582-3p hsa-miR-5582-5p hsa-miR-5583-3p hsa-miR-559 hsa-miR-5590-3p hsa-miR-5591-5p hsa-miR-5681a hsa-miR-5690 hsa-miR-5692a hsa-miR-5692b hsa-miR-5692c hsa-miR-5699-3p hsa-miR-570-3p hsa-miR-5700 hsa-miR-5706
hsa-miR-576-3p hsa-miR-582-5p hsa-miR-599 hsa-miR-605-3p hsa-miR-6083 hsa-miR-6086 hsa-miR-6126 hsa-miR-615-3p hsa-miR-620 hsa-miR-622 hsa-miR-630 hsa-miR-650 hsa-miR-6501-5p hsa-miR-651-5p hsa-miR-6511a-5p hsa-miR-6512-3p hsa-miR-6512-5p hsa-miR-6514-3p hsa-miR-6516-3p hsa-miR-6516-5p hsa-miR-652-3p hsa-miR-652-5p hsa-miR-6720-5p hsa-miR-6726-5p hsa-miR-6732-3p
hsa-miR-6733-3p hsa-miR-6745 hsa-miR-6749-3p hsa-miR-676-5p hsa-miR-6764-5p hsa-miR-6768-3p hsa-miR-6770-5p hsa-miR-6773-3p hsa-miR-6792-3p hsa-miR-6793-3p hsa-miR-6794-3p hsa-miR-6796-3p hsa-miR-6798-3p hsa-miR-6811-3p hsa-miR-6812-3p hsa-miR-6817-5p hsa-miR-6821-5p hsa-miR-6830-3p hsa-miR-6832-3p hsa-miR-6847-3p hsa-miR-6849-3p hsa-miR-6858-3p hsa-miR-6864-3p hsa-miR-6875-3p hsa-miR-6879-3p
hsa-miR-6880-5p hsa-miR-6885-3p hsa-miR-6892-5p hsa-miR-7-1-3p hsa-miR-7-2-3p hsa-miR-7151-5p hsa-miR-7156-3p hsa-miR-7157-5p hsa-miR-7159-5p hsa-miR-7161-3p hsa-miR-744-3p hsa-miR-7703 hsa-miR-7850-5p hsa-miR-7852-3p hsa-miR-7855-5p hsa-miR-7977 hsa-miR-8054 hsa-miR-8055 hsa-miR-8056 hsa-miR-8485 hsa-miR-877-3p hsa-miR-892a hsa-miR-9-5p hsa-miR-920 hsa-miR-92a-3p
hsa-miR-92b-3p hsa-miR-93-5p hsa-miR-939-5p hsa-miR-96-3p hsa-miR-99a-3p hsa-miR-99b-3p
